Factor: Gps2 (G protein pathway suppressor 2)
Species: Mus musculus
Database: ChIP-Atlas target genes
Method: ChIP-seq peaks within 1 kb of the transcription start site, averaged over public experiments; at most 1,000 genes are listed

Genes ranked by mean peak score (1000):
Wrnip1, Sspn, Dcaf1, Asmt, Rffl, Hjurp, Gclm, A730008H23Rik, Cfp, Arid5a, Atrnl1, Lpp, Kmt2a, Sfi1, Rhobtb1, Acy1, Bcl6, Gbp7, Skil, Dnajc10, Nfe2, Socs2, Cd276, Polg, Tbl1xr1,
Dhrs9, Ankrd24, Spi1, Polr2a, Trib1, Cltc, Osm, Ilf2, Cdkn1a, Tex14, Dynlt2a2, Dynlt2a3, Eapp, Oasl1, Cd53, Anxa3, Ccny, S100a3, Arsg, Kbtbd7, H2-L, H2-D1, Dennd4b, Fblim1, Fcna,
Rarb, Bmal1, Flot1, Laptm5, H4f16, Actr2, Ncoa4, Gtf3c6, Dclre1b, Ap4b1, Tcte3, Ermardl1, Ermardl2, Cmtm5, Shmt1, Nkain3, Spen, H4c4, Hal, H4c14, Tnfaip3, Arpc2, Calm1, Ltbr, Arih2,
Knl1, Cd14, Gramd1b, Poldip3, Cd300lf, Skp1, H4c3, Hspe1, Hspd1, Runx1, Dpp9, Repin1, Ctnna3, Igsf8, Slc15a3, Kiz, Grcc10, Stat1, Clptm1l, Slf2, Tspan4, Tagln2, Myl6b, Nfkbia, H2-K1,
Slc35a1, Abca1, Sde2, Srsf7, H1f4, Ankrd40, Psmc6, P2rx6, Lrrc74b, H4c8, P2ry6, Tbc1d5, Rdm1, Trmt11, Ptpn6, Osgin1, Spty2d1, H3c6, Hagh, Fahd1, Guf1, S100a10, Snx14, Sft2d2, Zfand5,
Irf5, Smpdl3a, Gtf2a1, Msh6, Tmcc3, Fbxo3, 4931422A03Rik, Prkag2, Nme1, Stx16, Btbd19, Zfp623, Tsc22d2, Tcf4, Slc16a6, H3c14, Rps29, H3c15, Ddx20, Ccl3, Fmc1, Tfrc, Paqr7, Mafb, Slc39a1,
Gmfb, H2ac19, H2ac18, Ermard, H2bc21, H2ac21, H2ac20, Casp8, Wbp4, Elf1, Nfat5, Baz1b, Ndufs7, Rpia, Mtmr14, Ublcp1, Ptgr2, Utp14b, Acsl3, Arln, Slc39a10, Orc5, Ccdc88a, Macroh2a1, Ap5s1,
Lnpep, Mical1, Chic2, Ciao2b, Dmpk, Birc3, Il6ra, H4c11, Prss22, Ncf4, Kri1, Mideas, H3f3b, Per3, Irf2, Cnpy3, H4c18, Wdfy3, Sacm1l, Prmt5, Dr1, Uspl1, Csf2rb, Mcl1, Naa35,
Chmp4b, Dhdh, Pdp2, Smarcc2, Cbs, Ehd1, Zpr1, Sirt6, Tmem229b, Rnf149, Zcwpw2, Azi2, Pcyt1a, Cfl2, Garin5a, Emc10, Erich1, Gpd2, Caprin1, Pip4p2, Nrros, Tpt1, Fxyd5, Mrpl45, Txnip,
Rnf115, Polr3c, Etfa, Ctnnb1, Tyrobp, Nopchap1, Scfd2, Klf10, Birc2, Spg11, Filip1l, Slc9a1, Idh1, Smad6, Slc6a12, Ldha, Slc38a7, Ikzf1, Smim8, Mpc2, Dcaf6, Tob1, Apobr, Psma6, Srd5a3,
Echs1, Cox20, Srebf1, Rbpj, Mrpl52, Atxn2, Ppdpf, Eif4a3, Aatk, Zfp706, Sdc4, BC005537, Cebpa, Sumo2, Cln3, Cst3, Agbl5, Bhlhe40, Btg1, Zfp568, Ptpa, Crat, Tia1, Pdss1, Matk,
H4c9, Taf13, Ube2f, Brpf1, Plekhb1, AI467606, H1f2, Dusp5, Ap1g1, Ubald1, H2bc18, Pogz, Tmem65, Zfp292, Mcur1, Ulk2, Trim69, H3c7, Gtf2b, Chid1, Sh3tc1, Prss50, Phlda1, Irgm2, Eif4ebp1,
Eif4a1, Zkscan6, Sh3bp2, Aox1, Ppm1a, Crebzf, Rchy1, Susd6, Notch2, Kat6a, Clec12a, Caap1, Unc93b1, Mrps35, Zfp113, Zfp740, Dlat, Tank, Slc31a1, Fkbp15, H3c13, Dnajb12, Tmc6, Ddx5, Cep95,
Rbks, Babam2, Nr1d1, Tbpl1, Cfap126, Ptpn12, Hdhd3, Cpeb2, Nfkbiz, Vav1, Dusp1, Icam1, Rnaset2b, Zfp719, Rwdd3, Mrpl1, Dhrs11, Wdfy1, Tchp, Ubap1, Utp3, Aifm3, Rhog, Ctsc, Rabgef1,
Acp6, Sfr1, Hipk1, E2f8, Il23a, Pex2, Mt1, Lyl1, Slc44a2, Mtmr4, Rara, Dclre1c, Tomt, Lamtor1, Cd300a, Pgghg, Ppp1r2, Pim3, Tinf2, Mib1, Dennd1b, Rbm15, Faf1, Trim30c, Ccl24,
Pla2g12a, Cfh, Klf11, Rab11a, Retreg1, Fcrlb, Mmaa, Camkk2, Phospho1, Uap1, Gadd45a, Eeig2, Adnp, Wdr5, Commd1, Usf1, Setx, H4c17, Esyt2, Tnfrsf1b, Slc39a13, Sec31a, Rasa1, Fbxo31, Gas7,
Psmd3, Myo18a, Them4, S100a4, Zfp36l2, Ergic2, Ppard, H1f8, Ttc32, Rnaset2a, Rpl37, Map3k8, Hcst, Ptp4a2, Or5v1, Uchl5, Ro60, Slc38a2, Steap3, P4ha1, Alkbh7, Dctn6, Psap, Zbtb44, Lmna,
Atp1a1, Rab5if, Secisbp2l, Pde8a, Exoc6, Tubb2a, Cyth1, Ints3, Mob4, Trip4, Ccnl1, Insig1, Nudt1, Leo1, Usp53, Zfp62, Mtg1, Atp1a3, Vamp4, Calm3, Tfam, Erlec1, Asb3, Dhrs7, Dpy19l4,
Rac1, Atf3, AW549877, Nr0b2, Dcaf10, Tiparp, Unc119, Nr1d2, Med7, Tob2, Prkag1, Etv1, Gck, Ubac2, Trappc8, Nqo2, Dglucy, Rab32, Slc38a6, Nlrp3, Zfp212, Tlr4, Bcar3, Rps20, Cutc,
Cox15, Rel, Rplp0, Pigg, Arl15, Tmbim4, Kbtbd2, Rpl3, Prmt7, Cluh, Nup155, Ubxn1, Akap10, Pold3, Atf6, Rdh14, Tes, Inpp5k, D16Ertd472e, Suox, Morc3, Vegfa, Fam3c, Chd1l, Slc44a1,
Srpk2, Pcca, Trir, Mocos, Ptafr, Gapdh, Thumpd3, Rnf216, Cd83, Slc35e3, Tal1, Asgr2, Ippk, Ifrd1, Ccdc107, Cep120, Ctsl, Eps15, Zc3h8, Sptan1, Pigt, Dnajb9, Cdc42, Ppp6r3, Dock7,
Lrrfip1, Slc35d1, Fbxl3, Sf3b1, Birc6, Junb, Ube2q1, Atad2b, Oacyl, Hif1a, Rnpc3, Fam168b, Efnb1, Lrrk1, Mief1, Slc35a5, Atg3, Lonp2, Tnrc18, Prdx1, Setdb1, Ets2, Hnrnpf, Hmga1b, Hmga1,
Tmem135, Gpatch2l, Dennd6a, Rcbtb2, Shoc2, Bbip1, Arl6ip1, Tmco6, Rps3a1, Ubb, Zrsr2-ps1, Pnrc1, Malt1, Mtf2, Tmem198, Phf21a, Chpf, Mrps21, Htra2, Cebpg, Naa60, Arhgap30, Vars1, Rmnd1, D17H6S56E-5,
Dcph1, Arih1, Mrpl39, Abhd10, Rsrp1, Ufl1, Ptpn22, Pdk4, Mat2a, Slc35e4, Klhl20, H2bc6, Socs3, Tut7, Ndrg1, Jarid2, Rbm25, Nras, Sav1, Arf4, Cebpb, Cdk5rap1, Azin1, Coq10b, Shld2,
Glud1, Acadm, Dph5, Bola3, Urgcp, Pabpc1, Sbno2, Zc3h6, Zyx, Msantd2, Hmox1, Prkch, Oxnad1, Dph3, Eif4g1, Asxl2, Letmd1, Tubb6, Kmt2c, Psmd12, Kdm5a, Mtres1, Otud7b, Irag2, Cited2,
Fbxw7, Vapa, Rb1cc1, Gorasp2, Alad, Adprh, Sec62, Rpl27, Tet3, Soat2, Sh3pxd2a, Crem, Gpx1, Polr1has, Polr1h, Smc6, Gen1, Nup54, Tirap, Lamtor5, Bcl2l11, Eef1a1, Zfand3, Mettl26, Ahcyl1,
Akap7, Calm2, Atg5, Cbl, Msra, Dnaja1, Mettl25b, Rnf220, Isg20l2, Ankrd37, Ssbp1, Fasn, H3c11, Plekhm3, Lrrc8b, Gpat3, Ndrg2, Garin1b, Clic4, Tmem154, Pex3, Adat2, Wdr36, Ints6, Amdhd2,
B4gat1, Sirt1, Mindy2, Pik3r1, Prdx6, Kif23, Sec24a, Inf2, Snx12, Nek11, Aste1, Sema4b, Mybl1, Gmds, Cfap418, Rnf103, Chrac1, Fcrl1, Xrcc1, Mtmr2, Cfap77, Smim10l1, Ctsb, Adap1, E2f3,
Sub1, Dusp2, Tgif1, Cyp4v3, Rsbn1, Rab33b, Qser1, Cd63, Ypel3, Dnajc19, Rrn3, Hsp90aa1, Snrpc, Ly6g2, Washc4, Cnot8, Dnajc11, Pabpc4, Mios, Lyn, Pygo2, Spaca9, Amz2, Ifnar1, Ttpa,
Scrib, Lta4h, Slc45a4, Lrba, Plk2, Ubqln1, Zfat, Lsm14a, Hivep1, Scaf11, Acaa2, Uck1, Pgs1, Cks2, Nsun6, Arl5b, Ptcd2, Mrps27, Lactb2, Atr, 1700065D16Rik, Nbeal2, Anxa5, 1810062G17Rik, Sirpa,
Plec, Actr3, Tnfaip8, Zer1, Mapk6, Capns1, Wfdc10, Gnpnat1, Nlrp1a, Ap4e1, Fnip2, Nup93, Rcan3, Polr3e, Neil1, Sh3glb1, Bin2, Noc2l, Rab15, Cisd3, Pcmt1, Hmgxb3, Hsp90ab1, Itgav, Akap1,
Sdad1, Tsen15, Wdr25, Wars1, Ralb, Dcp1a, Slc16a1, Gpi1, Synrg, Kctd11, Rassf5, Tsfm, Ing1, Myh9, Nabp1, H4c12, Riok2, Cox5a, Herpud2, Atosb, Atxn7l1, Tmco1, Cct8, Spata33, Chmp1a,
Tm2d1, Tfap4, Zfp24, Ubc, Or12d2, Olfr100, Luc7l, Sema6b, Erbin, Golim4, Mthfr, Mdm2, Clcn6, Zfp943, Zfp942, Rhoq, Pcbp2, Errfi1, Ccl9, Tmem167b, C3, Tti2, Relch, Pign, Naca,
Lcat, Xtbd1, H4c1, Comt, Lats1, Fkbp1a, Hexim2, Coq10a, Ankle2, Snip1, Dnali1, Smim15, Syk, Pet117, Kat14, BC004004, Lasp1, Il10rb, Bod1l, Ano6, Epn1, Yif1b, Rps12, Lrrc59, Calu,
Rab7, Wdr77, Mapkapk2, Atp5pb, Mynn, Bnip3l, Fra10ac1, Zc3h15, Exd1, Chp1, Adprs, Uroc1, Jak2, Slc25a32, Dcaf13, Akr1b7, Hbp1, Acadl, Emc7, Strn, Ino80c, Tada1, Exoc2, Vrk1, Tmem131l,
Rcan1, Impdh2, Vps26c, Tmem171, Stk4, Pnpla3, Osbpl8, Eif4e, Slc25a39, Lbp, Kyat3, Btg2, Rnf7, Bacc1, Gcnt1, Arhgef11, Ppp4r3b, Atf4, Hint3, Wdr7, Timm44, Efcab14, Ifi204, Zmym5, Gpcpd1,
Havcr2, Tent2, Ptcd1, Cpsf4, Arhgap23, Dpep2, H2bc9, Phyh, Ythdc1, Tnf, Rnase10, Pcnx4, Gadd45g, Slc16a10, Eprs1, Adcy10, 2300009A05Rik, Proser1, Nhlrc3, Maz, Hnrnpa2b1, Qtman, Gatd1, Cbx3, Pnp,
H3c2, Agfg1, Tatdn2, Smg7, Mob1a, Dnase2a, Rhbdd3, Ewsr1, Plek, Ncbp3, Denr, Usp32, Picalm, Hexb, Aasdh, Exoc5, Ap5m1, Kctd12, Irf2bpl, Nvl, Gtpbp4, Trps1, Drc8, Slco4a1, Fbxo4,
Nt5dc3, Socs1, Rnasel, Ifi207, Taldo1, Manf, Szt2, Plaur, Med8, Xylb, Rarg, Mbnl1, Syt11, Cyrib, Cdk13, Txnl1, Zfp658, Zfp655, Acot12, Trim47, Ranbp2, Or12d12, Phf14, Capza1, Sdcbp,
Lpgat1, Atat1, Rbm39, Stub1, Abhd1, Itpripl2, Jtb, Klhl9, Ier2, H4c6, Lgals3bp, Zfp868, Stk38, Htt, Zcchc7, Trem2, Mrpl10, Lrrc46, Ywhag, Nfil3, Arhgef2, Bkgd, Arhgap22, Cep63, Anapc13
